Transcription factor: TP73 (tumor protein p73)
Species: Homo sapiens
Database: ChEA3 tissue library, colon
Content: genes co-expressed with the factor in samples of this tissue

Co-expressed genes (300):
PAK6, OTX1, FOXD4, NUP188, DHX30, UHRF1, CCNF, MCIDAS, NME1, NOC2L, CDCA5, STIP1, BOP1, POMGNT2, DHX37, KHSRPP1, LMNB2, CDT1, CTU2, FAM241B, CPNE7, PKMYT1, CBX2, CDCA4, RECQL4,
THOP1, CDCA8, EPOP, DNAAF3, FBXL16, PLK1, PRMT5, KREMEN2, NPM3, TRIM28, KIF2C, CDC20, ZIC2, GTSE1, CCDC137, VARS1, GEMIN4, CAD, ESPL1, KPNA2, BIRC5, NKX2-8, RAD54L, RTN4RL2, DNMT1,
RRP9, SPINDOC, TEDC2, ABCF2, UBE2O, PLEKHN1, MCM2, RRP1B, PRMT1, PKN3, LHX2, ELAC2, POLR3H, EEF1A2, UTP4, TCOF1, TRAP1, RUVBL2, FOXK2, AMH, TYMS, MCM3, CDK2, KIF18B, WNT10B,
UBE2S, MYBBP1A, MSLNL, TNNT1, WDR5, FEN1, ALYREF, FOXD4L1, DMKN, EMC8, CHAF1A, SAPCD2, NOB1, TMEM201, NCAPH, ADGRL1, SHISA8, MCM6, MAD2L2, ATAD3A, LARGE2, NOP2, GAL, GTPBP3, MCM5,
JAG2, RAC3, QSOX2, CGB7, CILP2, SLC4A3, INCENP, FBXO41, SSRP1, FAM131C, RPA1, KCNH3, NXPH4, RCC1, GRWD1, RNPS1, UTP18, SLBP, MCMBP, KIFC1, CCT3, ACTR5, PRRT4, POLD1, CCT7,
BYSL, NMU, MRTO4, PDCD11, IRX4, EIF5A, USP10, POLR3G, DBNDD1, ELFN2, PA2G4, TNNI3, SNAPC4, KHSRP, SNRPB, TACC3, PARP1, RP11-5P18.10, NTF4, KLHL17, WRAP73, XRCC6, SHCBP1, HOXC9, PARP2,
CCNE1, TMEM221, MCM4, ABHD10, EXOSC9, NAT10, NCAPG, PPRC1, NACC1, XPO5, MCM10, MCM7, TK1, CHD5, GINS2, TWNK, FANCG, CCT8, KNSTRN, FANCA, ISYNA1, TROAP, ASIC1, NOP14, NCAPG2,
PRC1, PPP5C, NUP85, EME1, PLAC8L1, PPAT, KIF23, PUF60, PERM1, RRP1, SLC25A22, NSUN5, GCSH, TSSK5P, KLC2, USH1G, H2AX, HAGHL, PYCR1, SUPT16H, ZMYND19, CDC6, GTSF1, NTSR1, SLC4A11,
AHSA1, CDR2L, HSP90AB1, PSMD11, MEN1, B4GALNT1, NT5C3B, MAGEB2, AURKB, ALOX12B, IPO4, LYAR, ARID3C, SMPD4, NUP93, CCT4, MAD2L1, PBK, KHDC1L, NCAPD3, CDC45, ARHGAP39, H2AZ1, ICAM5, C19orf81,
PPAN-P2RY11, CPOX, TCF3, NEIL2, PMPCA, DNAAF5, PITX3, BUB1B, SPOUT1, CDH24, SLC4A2, DUSP9, RANGAP1, CCNB1, CSAG3, SAE1, ARHGAP11A, GPAT2, PES1, CCT2, NPW, PTBP1, GJA3, UNG, PTH2,
BCL2L12, SLC16A8, DSCC1, RAD23B, TRMT112, SKA3, NCAPD2, RBMXL2, CAMK2N2, RFC4, GTF2H4, NELFA, GSTM3P1, NUCLEOLIN, MTHFD1L, ENTR1, PSMD12, MTA1, CBX6, HNRNPL, TBCD, C1QBP, TUBG1, LIG1, PWP2,
MRGBP, RCC2, TMEM52, CCT6A, MAGEA2, USP39, HMGA1, ORC1, DHX33, LMX1B, WWC1, BUB1, GRIN2D, HROB, CCNO, TFDP1, PAICS, ADISSP, PIMREG, POP1, LYG1, MND1, PRR22, LRFN1, CDK1
